# regulation of cytokinesis, actomyosin contractile ring assembly

Organism: Sus scrofa
Source: Gene Ontology annotations
Aspect: biological process
Evidence codes: IEA electronic annotation

Any process that modulates the frequency, rate or extent of cytokinesis, actomyosin contractile ring assembly.

Genes annotated directly (1):
- ECT2 (epithelial cell transforming 2): involved in, IEA

Identifier: GO:2000431
Synonyms: regulation of contractile ring assembly
Parent terms: is a regulation of cytokinetic process; is a regulation of cellular component biogenesis; is a regulation of actomyosin structure organization
Regulates: regulates actomyosin contractile ring assembly
